# positive regulation of hormone biosynthetic process

Organism: Macaca mulatta
Source: Gene Ontology annotations
Aspect: biological process
Evidence codes: IEA electronic annotation

Any process that activates or increases the frequency, rate or extent of the chemical reactions and pathways resulting in the formation of hormones.

Genes annotated directly (3):
- EGR1 (early growth response 1): involved in, IEA
- ARNT (aryl hydrocarbon receptor nuclear translocator): involved in, IEA
- HIF1A (hypoxia inducible factor 1 subunit alpha): involved in, IEA

Further genes annotated to more specific terms (2):
WNT4, BMP6

Identifier: GO:0046886
Synonyms: positive regulation of hormone anabolism; positive regulation of hormone biosynthesis; positive regulation of hormone formation; positive regulation of hormone synthesis; up regulation of hormone biosynthetic process; up-regulation of hormone biosynthetic process
Parent terms: is a positive regulation of biosynthetic process; is a positive regulation of hormone metabolic process; is a regulation of hormone biosynthetic process
Regulates: positively regulates hormone biosynthetic process
Child terms with annotated genes: positive regulation of steroid hormone biosynthetic process (2)
